positive regulation of glutamatergic neuron differentiation
Rattus norvegicus, Gene Ontology annotations

Any process that activates or increases the frequency, rate or extent of glutamatergic neuron differentiation.

Identifier: GO:0120008
Parent terms: is a positive regulation of neuron differentiation; is a regulation of glutamatergic neuron differentiation
Regulates: positively regulates glutamatergic neuron differentiation
Aspect: biological process
Evidence codes: IMP mutant phenotype

Genes annotated directly (1):
- Pax6 (paired box 6): involved in, IMP PMID:24030726
